Familial atrial fibrillation
Homo sapiens, Enrichr library Jensen DISEASES

Set type: genes associated with a disease
Resource: http://diseases.jensenlab.org/

Genes (14):
SCN2B SCN5A TBX5 KCNE2 SCN4B KCNQ1 SCN1B NPPA KCNA5 NUP155 ABCC9 GJA5 SCN3B KCNJ2
